# homophilic cell-cell adhesion

Organism: Xenopus laevis
Source: Gene Ontology annotations
Aspect: biological process
Evidence codes: IEA electronic annotation

The attachment of an adhesion molecule in one cell to an identical molecule in an adjacent cell.

Genes annotated directly: acts upstream of or within, IEA (83):
- cdh1.L (cadherin 1, type 1 L homeolog)
- cdh1.S (cadherin 1, type 1 S homeolog)
- cdh11.L (cadherin 11 L homeolog)
- cdh11.S (cadherin 11 S homeolog)
- cdh12.L (cadherin 12, type 2 (N-cadherin 2) L homeolog)
- cdh12.S (cadherin 12, type 2 (N-cadherin 2) S homeolog)
- cdh13.L (cadherin 13 L homeolog)
- cdh15.L (cadherin 15 L homeolog)
- cdh15.S (cadherin 15 S homeolog)
- cdh16.L (cadherin 16 L homeolog)
- cdh17.L (cadherin 17 L homeolog)
- cdh18.S (cadherin 18 S homeolog)
- cdh19.S (cadherin 19, type 2 S homeolog)
- cdh2.L (cadherin 2 L homeolog)
- cdh2.S (cadherin 2 S homeolog)
- cdh20.L (cadherin 20 L homeolog)
- cdh20.S (cadherin 20 S homeolog)
- cdh22.L (cadherin 22 L homeolog)
- cdh24.L (cadherin 24 L homeolog)
- cdh26.L (cadherin 26 L homeolog)
- cdh26.S (cadherin 26 S homeolog)
- cdh3.L (cadherin 3 L homeolog)
- cdh3.S (cadherin 3 S homeolog)
- cdh4.L (cadherin 4 L homeolog)
- cdh4.S (cadherin 4 S homeolog)
- cdh5.L (cadherin 5 L homeolog)
- cdh5.S (cadherin 5 S homeolog)
- cdh6.L (cadherin 6 L homeolog)
- cdh6.S (cadherin 6 S homeolog)
- cdh7.L (cadherin 7 L homeolog)
- cdh7.S (cadherin 7 S homeolog)
- cdh8.L (cadherin 8 L homeolog)
- cdh9.S (cadherin 9, type 2 (T1-cadherin) S homeolog)
- cdhr1.L (cadherin related family member 1 L homeolog)
- cdhr1.S (cadherin related family member 1 S homeolog)
- cdhr4.L (cadherin related family member 4 L homeolog)
- cdhr5.S (cadherin related family member 5 S homeolog)
- celsr1.S (cadherin EGF LAG seven-pass G-type receptor 1 S homeolog)
- celsr2.L (cadherin EGF LAG seven-pass G-type receptor 2 L homeolog)
- celsr3.S (cadherin EGF LAG seven-pass G-type receptor 3 S homeolog)
- clstn2.S (calsyntenin 2 S homeolog)
- clstn3.L (calsyntenin 3 L homeolog)
- clstn3.S (calsyntenin 3 S homeolog)
- dchs1.S (dachsous cadherin-related 1 S homeolog)
- dsc3.L (desmocollin 3 L homeolog)
- dsc3.S (desmocollin 3 S homeolog)
- dsg2.L (desmoglein 2 L homeolog)
- dsg2.S (desmoglein 2 S homeolog)
- fat2.L (FAT atypical cadherin 2 L homeolog)
- fat2.S (FAT atypical cadherin 2 S homeolog)
- fat3.L (FAT atypical cadherin 3 L homeolog)
- fat3.S (FAT atypical cadherin 3 S homeolog)
- fat4.L (FAT atypical cadherin 4 L homeolog)
- fat4.S (FAT atypical cadherin 4 S homeolog)
- pcdh1.S (protocadherin 1 S homeolog)
- pcdh10.L (protocadherin 10 L homeolog)
- pcdh10.S (protocadherin 10 S homeolog)
- pcdh11x.L (protocadherin 11 X-linked L homeolog)
- pcdh11x.S (protocadherin 11 X-linked S homeolog)
- pcdh12.L (protocadherin 12 L homeolog)
- pcdh12.S (protocadherin 12 S homeolog)
- pcdh17.L (protocadherin 17 L homeolog)
- pcdh18.L (protocadherin 18 L homeolog)
- pcdh18.S (protocadherin 18 S homeolog)
- pcdh19.L (protocadherin 19 L homeolog)
- pcdh19.S (protocadherin 19 S homeolog)
- pcdh20.L (protocadherin 20 L homeolog)
- pcdh20.S (protocadherin 20 S homeolog)
- pcdh7.L (protocadherin 7 L homeolog)
- pcdh8.2.L (protocadherin 8, gene 2 L homeolog)
- pcdh8.2.S (protocadherin 8, gene 2 S homeolog)
- pcdh8.L (protocadherin 8 L homeolog)
- pcdh8.S (protocadherin 8 S homeolog)
- pcdh8l.S (protocadherin-8-like S homeolog)
- pcdh9.L (protocadherin 9 L homeolog)
- pcdha13.L (protocadherin alpha 13 L homeolog)
- pcdha13.S (protocadherin alpha 13 S homeolog)
- pcdhac2.L (protocadherin alpha subfamily C, 2 L homeolog)
- pcdhac2.S (protocadherin alpha subfamily C, 2 S homeolog)
- pcdhga3.L (protocadherin gamma subfamily A, 3 L homeolog)
- pcdhgc4.L (protocadherin gamma subfamily C, 4 L homeolog)
- pcdhgc4.S (protocadherin gamma subfamily C, 4 S homeolog)
- ret.S (ret proto-oncogene S homeolog)

Identifier: GO:0007156
Parent terms: is a cell-cell adhesion
